nucleotidase activity
Pseudomonas aeruginosa PAO1, Gene Ontology annotations

Catalysis of the reaction: a nucleotide + H2O = a nucleoside + phosphate.

Identifier: GO:0008252
Parent terms: is a phosphatase activity
Child terms with annotated genes: 5'-nucleotidase activity (3); 3'-nucleotidase activity (1); 3'(2'),5'-bisphosphate nucleotidase activity (1)
Aspect: molecular function
Evidence codes: IEA electronic annotation

Genes annotated directly (1):
- surE (5'-nucleotidase SurE): enables, IEA

Further genes annotated to more specific terms (3):
cysQ, PA0065, PA1878
